Organism: Homo sapiens
Source: Harmonizome dataset InterPro Predicted Protein Domain Annotations
Set type: protein domain
Association: protein-protein domain associations by sequence similarity to domain signatures
Measurement: association by computational motif search

Genes (7):
CTNNA1 CTNNA2 CTNNA3 CTNNAL1 TLN1 TLN2 VCL

Gene list: Vinculin/alpha-catenin
Link: https://www.ebi.ac.uk/interpro/entry/IPR006077
